# Desloratadine

Organism: Homo sapiens
Source: Harmonizome dataset DrugBank Drug Targets
Set type: drug
Association: protein-drug associations by manual literature curation
Measurement: association by literature curation

Loratadine in which the ethoxycarbonyl group attached to the piperidine ring is replaced by hydrogen. The major metabolite of loratidine, desloratadine is an antihistamine which is used for the symptomatic relief of allergic conditions including rhinitis and chronic urticaria. It does not readily enter the central nervous system, so does not cause drowsiness. (Chemical Entities of Biological Interest Ontology, CHEBI_291342)

Genes (1):
- HRH1 (histamine receptor H1)

Link: http://www.drugbank.ca/drugs/DB00967
